Organism: Homo sapiens
Source: miEAA, miRPathDB Reactome mature

microRNAs (16):
hsa-miR-5007-5p, hsa-miR-1-3p, hsa-miR-8067, hsa-miR-4475, hsa-miR-423-3p, hsa-miR-635, hsa-miR-4312, hsa-miR-376a-2-5p, hsa-miR-34a-3p, hsa-miR-652-3p, hsa-miR-31-3p, hsa-miR-3161, hsa-miR-193a-5p, hsa-miR-6508-5p, hsa-miR-125b-5p, hsa-miR-615-3p

microRNA set: Transport of Mature mRNA Derived from an Intronless Transcript
